Organism: Homo sapiens
Source: Harmonizome dataset COMPARTMENTS Text-mining Protein Localization Evidence Scores
Set type: cellular component
Association: protein-cellular component associations from automated text-mining of biomedical literature
Measurement: association by text-mining

Genes (73):
EGFL6, C12orf57, TRPC4AP, RAB42, KCNV2, EFS, UST, DGKQ, NR1D2, DPP6, ACAN, CHST3, PERP, LST1, RIMS1, IVD, PRPF3, RPGR, POU2F1, PRPH2, C1QTNF5, DGKA, SOX5, NR2E3, SEPTIN4,
SOX6, ADAMTS3, CGA, KRT38, GJA8, ZFYVE9, LAX1, UBR5, DDX6, ACSL1, FNDC1, PRIMA1, TXNL4B, AGAP2, ABCA4, ADAMTS4, KRT15, CARD10, IL26, TECTA, HTRA1, RPIA, SEPTIN7, EMILIN2, FTL,
CARD16, FTH1, RBP3, MMP3, GUCA1A, PDE5A, LUM, BGN, B3GAT1, VIP, IRF6, NPPB, TNFAIP2, SCP2, THBS3, RAN, CDK13, SERPINB6, IL33R, KRTAP1-1, GJA1, PTCH1, RICTOR

Gene set: collagen and cuticulin-based cuticle extracellular matrix
A collagen and cuticulin-based noncellular, multilayered structure that is synthesized by an underlying ectodermal (hypodermal) cell layer. The cuticle serves essential functions in body morphology, locomotion, and environmental protection. An example of this component is found in Caenorhabditis elegans. (Gene Ontology, GO_0060102)
